TBX21 (T-box transcription factor 21) (part 4 of 6)
Homo sapiens, GTRD 20.06

Method: at least one ChIP-seq meta-cluster of the factor in the promoter, -1000 to +100 bp from the transcription start site

Bound genes, continued:
TMEM11, DNAAF11, H1-0, HCG9, ABCB10, SLC61A1, CNOT7, CCDC34, LINC00957, TBC1D19, COQ3, POLA1, ITGB7, SLC4A1AP, ZNF83, DNMT3B, MIR4487, PPP1R36, ABCB9, AL353801.3, AC022537.1, CNPY3, C4orf46, IRF8, OR2V2,
LAMTOR5-AS1, ENSG00000277718, TSHZ2, CCDC82, CHEK1, CYTH2, COMT, CATSPERB, LAP3, LOC389602, PGRMC1, KRT10-AS1, PMEPA1, ENSG00000237301, SAT2, ST20, TRAF4, ARRDC2, MAIP1, MGC16275, ENSG00000268744, ITM2C, ARHGAP31, SHC4, MGRN1,
ZNF500, PCBP1-AS1, CD109-AS1, CDH24, CDC50A, ENSG00000280046, SLC7A1, ZNF816, EIF5A, TASOR, PARP3, ENSG00000235354, METTL18, UPF2, CTTNBP2, LINC01204, GAS2, RPLP0, TBXAS1, ARFGAP2, AL137802.2, RADX, PPP1R18, HNF1B, WSB2,
NAPG, PTPN18, ALG1L9P, RN7SL711P, NCR3, IL15RA, AC016722.3, FOXP4, AGO2, LOC105372705, ENSG00000184068, ATP6V1H, PCMTD2, RRAGD, RAB1A, MCIDAS, HOXB-AS3, GMEB1, ENSG00000260101, PANK2, CHCHD2, IQGAP2, ENSG00000279074, SELENOOLP, TWSG1-DT,
ZNF436-AS1, FAAP100, GNLY, AF127936.1, SLC71A1, RBBP6, RPL34-DT, MKX, IQCH-AS1, TBPL1, LOC100128770, ATP1B1, ADGRE5, P2RX1, SFXN1, TSGA10, ARAP1, LINC00926, MRPL9, ENSG00000263307, TEX2, IRF2, ENSG00000281010, SYCP2, HSPA4,
SLC35E4, KIFC1, CUEDC2, IFIT1, AL355483.1, AGFG2, HIGD2B, SLC27A5, IFT27, SCAPER, APTR, AL118558.3, MRPS12, H2AJ, ATG12, POMGNT2, NMRK1, MIR4716, KHDC1-AS1, ENSG00000200084, LZTFL1, DUSP8, GID8, SH3PXD2A, WASHC2FP,
MIR548AL, METTL3, ZNF490, ZNF443, DAPK3, DISP3, DNAJC2, USP22, INHBA, JADE2, TMEM170A, PLCH1, RAD1, ZNF778, HLA-DQA1, ENSG00000266086, ZNF33B, MIR4515, RABGGTA, TPP2, DAZAP1, GOLGA7B, RNU4-83P, SEMA7A, ELOVL5,
SNORD95, AC243960.1, APRT, PPCDC, PNMA1, MIR4449, NDUFB5, SASH3, AC139149.1, ACACA, ENSG00000275198, ENSG00000258101, RAP1A, CNTRL, ENSG00000245281, CLECL1P, SNORD115-3, ENSG00000186184, CWC25, COL9A2, SETDB2, DENND10, ENSG00000255835, AC093484.2, STOML2,
AC098850.2, KLRG1, POLR3E, IFT43, COPS7A, LOC105376314, NFU1, RFX2-AS1, HES6, SIRT7, ENSG00000273018, MTERF4, EIF4H, ZNF221, MTIF3, ENSG00000254455, LINC02280, ENSG00000256950, TRIM11, ENSG00000248101, TRIP13, KLHL29, ENSG00000228437, CFAP298, HSPG2,
WRAP73, LOC124900275, MCM5, SIL1, FBXL12, RPL29, RPL38, HES4, IL6R, NARF-AS2, ARMH4, RGS19, DNAJB4, C6orf47, MED30, ENSG00000263682, ENSG00000270753, LCT-AS1, CD3E, FAM32A, MIR3180-5, D2HGDH, IP6K2, WFS1, PCED1B-AS1,
PAX8-AS1, FDPSP9, RRP12, RNU6-559P, SLC20A2, PLEKHJ1, FAM27B, DHCR7, ZNF284, COQ6, DGKZ, RETREG2, AC022762.2, ZNF189, HSD11B1-AS1, TMEM39B, THAP9-AS1, LINC01215, MAP2K3, PAIP2, RNASEK, ENSG00000253981, TVP23A, MIA2, ENSG00000230955,
ENSG00000224616, H2BC12, CCND1, PLEKHA4, ZNF665, YES1, TTC19, SMIM19, ZFP69, DLD, TMEM72-AS1, ETV6, RAB19, ZNF333, MCF2L2, HRH3, BCL2A1, SETD2, ST8SIA6, MZT1, TIGIT, PCBP4, ENSG00000273272, MTMR14, RCAN2,
ZNF763, TRIM41, SOS2, ENSG00000255121, KCTD17, OSM, ASCC3, SLC25A53, RSPH3, ENSG00000256591, ZNF781, AL121829.2, MIR1238, NXPH4, MSANTD2, SNRNP48, BTBD1, CNBD2, CLDND2, ENSG00000230140, WARS2-AS1, PCGF6, FAM162A, RPS13, ATG14,
GPN3, MATN1, TMSB4XP4, SLAIN2, TTLL13, ABHD12, LINC02898, LMNTD2, AL136115.1, LUC7L2, GH1, PPP4R3A, C1orf21-DT, ZRANB2, MAP7-AS1, AL139412.1, ENSG00000258457, GALNT1, HIVEP3, ANKRD50, DNAH10, MAP4K3-DT, MAP2K7, RNPS1, TMEM209,
CC2D1A, NEK8, AL136301.1, PLAU, PCIF1, FBXO36, ROGDI, ZNF20, RAF1, BLOC1S6, CAV1, KCTD11, TM4SF19-AS1, LMF1, TEC, ZNF688, QSOX2, ENSG00000268643, SNX1, WDR38, UQCR10, SDR39U1, ENSG00000233825, CFAP99, NOP9,
KDSR-DT, CEBPG, PTK2B, MRPL38, UBE2H, SDS, PIAS1, DNAAF9, MTA3, ENSG00000272869, AC007834.1, RPL37A-DT, DOK4, SIGLEC6, POLG2, NPEPPS, KCNH2, VIPAS39, SYNGAP1, RNASEK-C17orf49, EXOC3L1, ENSG00000258311, TEX261, AC022784.3, ZAR1L,
ENSG00000220412, CATSPERE, ZSCAN16-AS1, ENSG00000230290, CWC22, LINC02846, RAD17, NLE1, TK1, MCOLN1, BCS1L, ENSG00000259753, RAE1, FUT4, FTSJ1, OR4S2, CACNA2D4, ARHGAP29, ENSG00000257052, OTUD7B, MYC, AC026191.1, SPRYD3, TOLLIP-DT, PACC1,
TMEM229B, BLTP1, DUS1L, ARMCX5-GPRASP2, AFDN, PIGG, CPSF4, ZCRB1, COX11, PCGF3, ENSG00000280166, DNAJC28, LOC101927708, OTUD6B-AS1, ENSG00000223653, ENSG00000272721, RPS26P9, TMTC2, CHTOP, PSMA3-AS1, FCRL4, ZNF622, P4HTM, PDE4DIP, LRRC24,
ENSG00000227248, GDF15, NASP, NUP214, TEX48, AC027031.2, ENSG00000273331, ENSG00000228956, NKIRAS1, SLC29A2, DYNC1I2, GPR137C, NCOA5, GRAMD4, SLC38A5, MHENCR, CLBA1, PCSK5, ALKBH7, AL161756.1, AC117473.1, SRGN, AC015853.1, RNU2-17P, MRPL28,
RAB33B-AS1, ENSG00000227803, ZFTRAF1, LAIR2, TSHR, PLD2, DYNLT3, NLRP3, ZNF391, ZNF41, AP000944.1, NOLC1, Z98752.4, PIGN, IGHV3-13, AC011466.3, RAB14, DDX56, CHST12, MAT2B, HAPLN2, BIN3, GART, FBXO9, ARRB1,
CRYZ, KIAA1671, MIS18BP1, CIAPIN1, DERA, NCKIPSD, AC104564.4, ZNF691, RAB2B, ENSG00000271443, PACRG, RUFY3, FIZ1, OTUB1, HCFC2, PMCH, GTF3C5, OSGEPL1-AS1, NAA30, WSB1, LINC03100, NEDD9, MFSD12, ITK, AFG2B,
PTK2, GSTK1, ZDHHC8BP, DEDD, H3-3B, UROS, TRGVB, ENSG00000258373, MED17, ENSG00000258408, CYC1, GM2A, EPB41L4A, ISCA1, SLAIN1, INTS6L, LTO1, AK3, LOC124900296, RANBP2, RF02164, GALM, NUTM2A-AS1, PIGT, URB2,
STRN4, MAP3K5, RNF122, SSR3, RFC3, RFX3, ENSG00000268858, TXNDC16, TRIM16, RPS2P32, N4BP1, LNX2, PRKAR1A, MAP2K6, ENSG00000264148, ZNF7, GTF2H2C, ZNF8-DT, RPL4, H4C8, DCAF12, USP37, MFAP3, MARS1, GNE,
RAB11FIP3, ATF4, ENSG00000256030, PIH1D1, BHLHE40, GLIPR1L1, MEI1, KDELR2, AC013565.3, MAPT, AC017083.1, TNPO3, RNF25, SRFBP1, SGK3, ZC3H13, AKAP13, RNU2-37P, MTMR10, LYSMD3, AC120498.9, R3HCC1L, POLE, ACTR3, AC012313.9,
PHF5A, GLRX5, DNAJA2, WWP2, LPP-AS2, ENSG00000272734, SMC2, DDX39B, ZC3H18, PIK3R1, ENSG00000280198, AC063977.6, NUDT22, SNHG16, SLC23A2, CDKN2C, CHD8, ZNF626, SPATC1, LRIG2, RANGRF, AC090607.5, AC093297.1, TMEM102, GGA2,
SUPT7L, NEURL1B, SNORD13, PRDX1, DSCC1, LMF2, BAZ1A-AS1, CASC3, IL6ST, NXT1, ZNF217, CTSS, SDHAP3, MIR188, MFSD1, SNX18, RBPJL, LINC01258, JAM3, GZMK, ZSCAN16, TSPAN17, APTX, ZNF316, BAX,
UNKL, DHCR7-DT, LINC01619, AC087388.1, ENSG00000258569, ZNF692, GAB3, HSPB1, GABPB2, TBC1D14, CCAR2, AC093424.1, NAT9, YOD1, RAPGEF6, SERAC1, RBM33, SHISA5, ZNF582-DT, REL-DT, NAGLU, GORAB, GPR68, ENTPD3-AS1, CCDC47,
OGFRL1, CLSPN, ENSG00000105889, LOC102723701, AP004609.3, TVP23B, TBC1D2, TMEM14B, YJU2B, KEAP1, AL390066.1, GSTM3, IL26, CAMKMT, TRIM69, MANSC4, FAM187A, TMEM53, FLI1, SPRY1, DCDC1, ABITRAM, SOCS4, UTP4, STIM2-AS1,
MAGOH-DT, LINC02458, MRPL57, ENSG00000230530, RSPH1-DT, ABCC5, GPRIN1, VTRNA1-3, LOC124904116, PGBD5, ENSG00000244490, LY86-AS1, ZNF890P, PGAP1, KCNAB3, WFDC3, ENSG00000264668, GLUD1, CTCF, ZNF570, ZBP1, IPMK, GRAMD1C, GTPBP6, BECN1,
TTC33, ENSG00000260404, METTL2A, IGFBP6, MIATNB, TNFRSF13C, AC145207.2, LANCL1, AKR1A1, SP7, ARL2BP, DNAH7, RECQL, AC034102.3, FBXW5, FRMD4A, RPP14, MBP, MOV10L1, ENSG00000236352, MC5R, ZNRD2, WDR83OS, STAT5A, PEAK3,
IL27RA, AL008635.1, GPR132, ENSG00000280229, LINC01711, RTN2, GDA, VRTN, SPAG5, WDR5B-DT, GALNT18, CBY1, GNA15, GABARAP, F3, OAZ1, SRP14-DT, RAB29, CPEB4, STRADB, AC118553.1, CMTR2, GDF5, WDR5B, FKBP7,
AC020910.5, NIT2, SDCBP2, RNVU1-15, SLC15A3, ACO2, SCAI, LMO1, AL590609.3, ENSG00000249175, SPIDR, SAFB2, URI1, ADPRH, DIDO1, YAP1-DT, GCDH, BFAR, MOSPD2, HMGN2, DAZAP2, PAFAH1B1, IL19, STBD1, ZBTB39,
ENSG00000238166, ARHGEF39, OR1F2P, DIABLO, MRPL44, LSM2, BRWD1, ENSG00000233860, DIPK2A, EXOSC8, POLR2E, TMEM191A, IFNAR1, COL11A1, SUSD6, BPTF, TINF2, MRPL12, ENSG00000213172, MIR3160-1, MSL2, C5orf22, HENMT1, DHRS7B, ENSG00000257433,
LSM14B, LRCH1, ZRANB2-DT, LSM8, CENPX, USF3, RNA5SP55, DBNL, ITM2A, TIGD1, CSGALNACT1, ARHGAP32, ITGA9, FBXO45, FADS2, SPA17, FARS2, ATOSA, ZBTB22, GTF3A, SPTB, LOC101928994, AC025031.4, ANKEF1, UBR5,
WDR44, BAZ2B, NFYA, ENSG00000228512, PHEX, AL138762.1, ATL3, DPH3, MTUS1, MTLN, ATG4D, ANP32AP1, AC079171.1, TOMM20, EML4, SAP30, TRUB1, CD52, MARCHF2, ZNF135, ERCC2, ZNF675, SEC14L2, NQO1-DT, NIPA1,
PIGBOS1, ATAD5, AC018653.3, PPP1R12B, HTR5A, ZMPSTE24, TBC1D22A, HMGA1, RNU1-21P, MDM4, TMEM260, ENSG00000246982, EIF3A, SHPRH, AC068189.1, OAT, PRP4K, CALY, HSP90B1, ENSG00000257800, ATP5IF1, AC104662.2, LPIN1, DDIT4, TMEM213,
ENSG00000271949, ITGB3BP, AC090559.2, CILK1, TOX2, PDE7A, CCDC61, ELOVL1, SNX13, LSM11, DBP, TEX30, NUDT16, CSNK1E, TM9SF4, MIF4GD-DT, WDR86-AS1, KIF3A, EFNA5, TOR1B, ENSG00000237530, PGRMC2, C16orf54, ZFP36, SELPLG,
B2M, ENSG00000253549, UROD, HAS2, BBS2, TRIM15, CCR6, ZNF668, LOC124904983, DCAF6, UVSSA, SEC23B, TRIM46, EIF3E, LINC00327, ISY1-RAB43, TFAP2E-AS1, TICRR, AMN1, IQSEC1, BPNT2, FBXO27, KLF3, AC112236.2, ENSG00000205361,
PPP1R16B, AL627171.1, C8orf44, C1RL-AS1, ENSG00000283511, CSGALNACT2-DT, AKR7A2, BZW1, TRAM1, PKM, AP001453.1, TTLL5, AC006449.6, ENSG00000168852, LINC00466, RNU7-54P, LRRN1, CRYBG3, NCOA7, DNAH12, MAP2K1, CBX3P2, BRAP, DDA1, MICAL2,
HIPK2, ADK, AP1G1, KCTD5, ENSG00000178636, PAFAH1B3, FBXO34, NQO2, AIMP1, LOC100507053, RPS5, LILRB3, LINC01435, MAP1S, ZNF385A, MED26, PRORP, GANC, MIR6876, RSPO3, DTX3L, XIST, IRF7, ENSG00000280426, SEC22B,
RRP1B, ENSG00000267322, UBE2L6, NPL, SRBD1, MRPL46, UGP2, ZNF606, LOC100996437, SOCS7, IFT80, YLPM1, NSD1, LOC101929270, RNF146, ARHGEF18, ZNF766, NIFK, IL23R, PDE3B, CHIT1, LOC124904917, ECSIT, ACKR2, KDM4C,
AC015813.4, METTL16, SDHAP1, ZMYM2, LOC107984948, CRELD1, RAB22A, HEATR5B, IMPA2, ABHD16A, MORN3, IST1, UBE2E3, PDSS2, ZFP36L2, BLOC1S5, TOR1AIP1, LINC00620, MAD2L2, PAXIP1, HNRNPH3, HIVEP1, RRAGC, NDUFV3, NAGPA,
GBP6, ATPAF2, ZFAND1, ZFPM2, HAUS3, DTNB, GCHFR, TRGV7, RTCB, UBE2O, MRFAP1L1, HEY2, NRXN3, DQX1, ZNF566, CLMP, TERC, AC027279.1, KIF18A, PGM2, PLXNC1, EMC3, UBA6, IL1R2, VWA8-AS1,
HIST1H3B, CFAP61, RN7SL558P, SLC9A3-OT1, POLR1B, FAM204A, YBX1, ZNF558, RTL6, AP000894.4, TBX6, TRAF3, HECTD2, QRICH1, NME2, MRM1, PARP4, ENSG00000232874, TSR1, SGTA, EVI2A, ENSG00000213778, TNFSF15, ENSG00000283635, GSTCD,
PTS, SLC37A2, SNORA14B, ARFIP1, AC108058.1, MBD2, SLC37A4, SLC35B1, TJP3, ENSG00000274915, GLS2, CSRNP2, AMER1, MRTFA, SLC25A14, AL139384.2, DMRT2, HSD17B1-AS1, ENSG00000257818, ZBED5-AS1, NFE2, MOSPD3, NUP210, ALDH1A2, MIR3142HG,
TMEM120B, OVOL1-AS1, ENSG00000256206, TRMT6, PTPN6, AL121890.3, ENSG00000256407, CCND3P2, EAPP, MIF4GD, ABHD14A-ACY1, PRKD2, ATP9B, CD59, VPS37B, TMCC1-DT, ENSG00000186448, ZNF839, TMA7, AMOT, GLRX3, LINC01962, RUNDC3B, RGS10, MSRB1,
ZSCAN31, CDKL2, ENSG00000259943, GTSF1, BCKDHB, MCCC1, TRAPPC12, CYCS, BRMS1, SCO1, NFE2L2, TIFA, ORAI2, ENSG00000250651, CCDC194, PCED1B, PRNT, ZNF207, H2AC7, AREL1, AC005580.1, KLHDC8B, ENSG00000274949, TDG, KIAA0319L,
ENSG00000258677, CCPG1, SHOX2, EEF2, TTC5, ARFGEF1-DT, DNAJC3, STMN3, SLC13A3, KBTBD7, CCNJ, ZNF530, FGGY, BBOX1, UBXN1, GYPC, DDX31, AFF1, MTSS1, AC009133.3, ENSG00000273047, MS4A1, SULT6B1, ENSG00000269110, XRCC3,
SLC35A1, AC009133.2, TET3, DIAPH1-AS1, TMX2-CTNND1, CHI3L2, PCDHB9, MTFR2, SRGAP1, NPHP3-ACAD11, MYL6, ENSG00000226419, AC008667.4, RPL23AP82, ZNF786, ADAM19, RPL26L1-AS1, BDNF-AS, AC100835.1, RMI2, RN7SL288P, ALDH5A1, ENSG00000260861, ENSG00000259712, DENND1C,
JAK2, SYTL2, TARBP1, RIC3-DT, RBL1, SLC25A12, HERC1, MAGEE1, SLC35B4, RNA5SP243, RPS27A, SMIM9, ASB16-AS1, ENSG00000236519, TWF2-DT, B3GALT6, LSM7, NAA40, LIMA1, GSTP1, AC137590.2, TTC39A, PTPRE, C2CD5, ENSG00000225446,
NHLRC1, TECR, LOC105371430, SHISAL2A, PSMA8, MAGED1, UQCRH, LINC01623, CD53, AC097359.3, SLC39A11, PIGC, ITGB4, SPATA4, ENSG00000264057, CKLF, SUV39H1, OTUD6B, PSMG4, NKAPP1, AAAS, MKKS, EDEM2, IGHV1-45, OPA3,
HSPH1, GATD1, LOC100132524, RIOK2, RNU6-951P, CD9, ENSG00000263917, ENSG00000246560, RN7SL89P, VAV3-AS1, LYPLA2, UBE2D1, AL034548.1, DDX18, HBP1, CALCOCO2, EVL, ATXN7, SAE1, BIRC6, INSYN2B, ZNHIT2, PHLDA3, SMARCA5, AC133552.5,
H4C16, S100A4, MANCR, ENSG00000228737, PRAG1, TRMT61A, AC006483.2, SYNJ1, RNF7, GPX4, GPR137, AC064801.1, ENSG00000225513, QRSL1, ERBIN, LAMTOR2, ZSWIM9, IGF2BP3, ENSG00000255432, ENSG00000270982, ELK4, PPIA, DNAJB13, TRIM27, SP100,
RBCK1, RBBP5, ENSG00000272752, OAS2, CCP110, NAPSB, CTDSPL, ENSG00000265818, P3H1, RBM5, MXD1, HMGCR, AC010654.1, RTEL1, AL513320.1, BRD3OS, SLFN11, KRABD2, TNIP1, GTSE1-DT, PDZD9, ENSG00000267314, TMEM160, NCOA4, UBE2Q1,
ZBTB18, NR2C2, ENSG00000231550, AL162258.2, CCDC88A, KTN1, RN7SKP175, AC239868.3, CLNK, STK32C, AC069213.1, ENSG00000261832, RPS18P1, STAU1, GABBR1, AC106874.1, TPGS1, NUBP2, SCRN1, ALG10, RNA5SP493, CAMK1D, DRG1, SYMPK, CBY2,
RBFA, NSMCE1-DT, NAPB, SLC35H1, ZMYM4, SIGMAR1, RPS24, SAMD11, ZBTB3, SPATS2, RAB3D, MIR4435-2HG, PRSS12, NDUFS6, EML3, ENSG00000279673, CNOT8, GRAP2, ZC3H12C, MLYCD, MAK16, AGK-DT, INKA2, FEM1C, HHLA2,
GPD1L, PSTK, RAB7A, LINC02404, RAD51D, ENSG00000231703, MRPS28, ADAMTSL5, IDH2, GAMT, ENPP7P8, HAUS7, LOC124900375, LEPR, AIFM1, BBS7-DT, EIF3L, H2AZ2, MFHAS1, ARVCF, NEXMIF, RSRP1, TOR2A, BSCL2, CPQ,
P2RY12, HEATR5A-DT, SMG7-AS1, PWWP2A, SEC61G-DT, CCDC83, LOC124904613, PKP4, MTHFD1L, SDHAF1, INGX, GALC, KIF15, DR1, TXNDC12, MRGPRX2, LINC02210, MED24, SOX2-OT, PABPC1, ENSG00000245468, PPP2R5E, GMNN, ZDHHC1, MIR4537,
LINC02909, LOC102723690, ZFP3-DT, MPZ, LINC03062, PTPN4, ZZZ3, ENSG00000235058, SNORD3J, AC007014.2, ATXN7L3-AS1, ENSG00000263934, BBS5, TNRC6C-AS1, MICOS10, STAG3L3, PIWIL2, PYHIN1, LUCAT1, C1QL4, SNHG1, ENSG00000243696, SFT2D1, HSPA8, ENSG00000229989,
LINC01259, SUPT16H, GALNS, PIGS, ENSG00000263862, FAM131A, ERLEC1, LIG4, IGHV7-34-1, RGS6, SYNJ2BP, GLT8D2, HSPE1, ENSG00000255286, ZEB1, ARL8A, CDC26, FYTTD1, ZBTB17, APOOL, SLC4A8-AS1, ZNF510, TRAJ39, MAP3K7CL, GOLGA1,
CD8A, HADHB, LHFPL5, TMEM14C, ENSG00000260729, JAML, ENSG00000275406, KMT2C, STIM2, ITFG2-AS1, ENSG00000274605, PLEKHG4, ATP6V1B1-AS1, LAS1L, ENSG00000228393, SEC61A2, AQP6, ENSG00000268266, RB1, POMT1, TRAPPC3, ENSG00000233327, SEMA3B, PPP3R1, LZTS3,
AL110503.1, GATAD1, RRS1-DT, CDC45, RCAN1, TTC34, INPP5F, RBBP4, ENSG00000223734, HEXB, ANKRD13D, ZSCAN22, RARS1, ISG20L2, ENSG00000269961, LGI4, CHM, ZEB1-AS1, PJA1, AC074286.1, ENSG00000261514, ENSG00000283549, RBM27-POU4F3, FAM86JP, AC113189.1,
HIPK1, RNF207, AC002310.2, ZSCAN2, NEDD8, HNRNPC, ARHGAP26, TMEM248, PRR5L, ENSG00000228350, BKGD, LIX1, FAM13B, CFAP53, DLGAP4-AS1, ENSG00000255136, ENSG00000254791, PIK3C2B, TMEM123-DT, AC004895.1, MIR6090, ARL15, IQCF2, TIPE2, SCRIB,
SGSM3, STMN1, LSS, GTF2A1, SNORA78, BCR, ZFR, GOSR2, ENSG00000279063, ENSG00000258465, PRPF8, LMBR1, TCTA, SEPTIN5, MAN2C1, MTM1, DPY19L1, AP001107.2, TFB1M, CHP1, THTPA, SMURF1, ENSG00000227543, CIB3, ASPHD2,
CD320, LINC02870, NSD2, AL158055.1, HNRNPK, NCSTN, CSNK2A2, TSPYL5, LOC105372165, MAN1A2, RTN4RL2, PIERCE2, SAMD3, CFAP95-DT, CRTAP, MUC15, ENSG00000270269, TEX14, OSTM1, AC009686.1, ENSG00000274322, ENSG00000250488, RPL5, POM121, AFG2A,
RN7SKP141, MORN1, LIN9, FGD2, ENSG00000221031, RNASEH1-DT, FAM174B, ERO1B, ZNF524, WASL, SPACA5, SMUG1, AC134043.2, EEF1E1, STIMATE-MUSTN1, SPTLC1, NRG4, SEPTIN7, ENSG00000231544, ITPR3, AC009961.1, C17orf107, PTP4A2, AP3M2, EFNA4,
PDXDC1, LSM1, ABI3BP, ENSG00000255292, HSH2D, AC073964.1, DMTN, CYLD, DCTD, LRP12, ANO9, PLBD2, LINC02608, PTCD2, AC007686.3, ZNF548, SLC39A12-AS1, HDAC9, EIF4E2, NENF, KLHDC9, U2SURP-AS1, JMJD7, LINC01562, PRR5-ARHGAP8,
ZNF496, STOM, RTN4R, AP001062.2, PNO1, HGFAC, ADAM8, ENSG00000224358, CACNB1, AMZ2P1, TEDC2-AS1, RELCH, GIMAP7, OGFOD3, PHF21B, ATP6V1E1, RUBCN, PSMA1, MIR4512, MIEF2, CTPS1, SMAD7, ZNF585A, RAB11FIP4, ZNF485,
RABL2B, RCC1, RNY3, MRPL14, ENSG00000279422, RALGAPB, CCT6A, RGS12, ENSG00000260281, AP002856.3, AL450344.3, NEU3, INTS13, LINC03227, CIZ1, ARHGAP11B-DT, CTNS, CALM3, ZNF66, ATG9B, TMEM71, TMEM220, AC242842.1, SNPH, ENSG00000237054,
SPON2, ENSG00000280153, AC005379.1, DLST, DCPH1, CTDSP1, CEP76, NBPF19, C21orf91, VMA12, NUDT16-DT, ACTN4, NECAB3, AP001189.5, EHD1, ENSG00000237499, NDUFB11, DDX25, AL596094.1, VPS4B, RDM1P5, MARCHF5, MDFIC, ST7-OT4, ZNF687,
SLCO4C1, ANKRD17-DT, PHLDB3, NICN1, AC034102.6, NUP37, TNFRSF17, SNX30-DT, LPXN, ENSG00000266445, CYB5D1, FGFRL1, H2BC15, CELF2, GNGT2, COX10-DT, SLC39A14, MIR320C1, RNU6-9, KLHL28, ZNF526, F2RL3, AP005329.3, PXMP4, DDB2,
ABCA2, FOXP3, LRRC46, DDX3X, LOC124900372, AL512625.2, DNA2, TUT4, CHD9, DPP4, GLMN, SIPA1, RWDD3, TRAPPC10, ENSG00000224063, CCT5, PRRT3-AS1, MEF2C, C4BPA, SGMS1, C4orf36, ENSG00000249898, BNIP2, DRAM2, LOC100128548,
RCBTB2, LRP10, GALNT12, CHRM1, PTPN7, B3GALNT2, DDHD1-DT, NOL12, WAPL, RAPGEF5, TMED5, ENSG00000231728, EIF4A1, ZSWIM8, CTDP1, ZNF775, ENSG00000260493, HLF, TMEM258, LINC00680, SLC35D1, ENSG00000223401, AC137936.1, DBNDD2, PTGES2-DT,
SNAI2, TBC1D31, REEP3, MSRB2, ENSG00000254699, AC024267.6, AC007881.3, RGS14, AC114730.1, APOL2, DNM1, C17orf100, GNAZ, CD86, SCAMP1-AS1, PCLAF, NDUFAF6, RPS25, ICE1, CAMTA2, ZNF460, MAP3K1, AP000911.1, EPOP, NPRL3,
AC127537.1, SF3A3, H2AC20, MIR4736, CENPA, RPS8, GORAB-AS1, PPP6R2, FOXN3-AS1, EMG1-1, CNIH1, CYSTM1, HVCN1, LRWD1, AC093821.1, SRSF7, ENSG00000214145, SMIM29, VARS1, ATRN, OGDH, DIO2, ENSG00000150526, PAN3, MPZL1,
C20orf96, MIR6871, SPTBN1, LOC101928796, MSC-AS1, NDUFS4, TRIM35, MSH6, AC134349.1, LINC02056, JUND, CRBN, CIMIP6, ENSG00000278863, ESAM, DCAF11, MED27, ENSG00000273270, ABLIM3, CDCA3, LIN28B-AS1, CYTH3, ENSG00000260057, IL10RA, CKB,
ENSG00000269054, ERVK3-1, ENSG00000224311, CKAP2L, RNA5S6, CDK7, SMARCD3, YDJC, ZNF701, C22orf46P, MICA, CD37, LMNA, AC008735.2, ENSG00000279591, ENSG00000257336, ATM, WDR11, TRBJ1-1, RNU6-859P, PCTP, ENSG00000249679, RBM41, TTYH1, MIR130AHG,
JMJD1C, USP39, TNFRSF1A, AC130371.1, SNORD1A, PDCD5, ARRB2, RMP24P1, WDR18, EAF2, CCDC122, SNORD61, IL6-AS1, C2CD2L, ZBBX, GBA1, RPS3, PFDN2, LRFN4, LAMC1, ZNF317, USH1G, IBA57, RBM7, LCP2,
SARNP, DLX2, RN7SL473P, VPS26B, VAC14, ABHD8, RNA5SP60, RUVBL1-AS1, H1-10, RPE, RINL, ELOB, PSAT1, AC027796.1, CCL22, ACER3, LMAN2, ASAH1, AC018761.2, TAF1A, ENSG00000248884, TMEM131L, TUBAP14, SH2B3, KANSL3,
RPL30, RUNDC1, TBC1D5, LGALS9, UQCC1, OSBPL11, PDIA6, TBCCD1, INTS6L-AS1, PPP1R3C, ENTPD4, MOCS3, FAM167A, ESYT3, ZNF76, SCYL2, USP2-AS1, MIR5188, MKRN3, AC068389.2, HSF2BP, JAGN1, RBM48, H2AX, ATP1A1-AS1,
LINC01629, RREB1, AL392172.1, TUBA3FP, ENSG00000270673, ZMYND12, USE1, AL449266.1, MLLT6, ACTR3B, PIP5K1C, MAP3K21, ENSG00000235084, PEF1, ZNF143, KCNC3, LOC124901355, AC108002.1, CLCN5, LONP2, TBX1, RNU5E-4P, SH3KBP1, ENSG00000221990, CLCN6,
PDE1B, ARHGAP17, ST3GAL3, ZNF598, ENSG00000178734, RORC, YPEL3-DT, PTBP3, ENSG00000267751, ENSG00000181227, DENND6A, THAP11, CCNG1, EBLN3P, MIR3181, AGGF1, MIR4733, ITGAE, SNHG28, DENND4A, NSUN2, TUBB4B, FRG1, ENSG00000279684, FAR2-AS1,
DOCK6, MYDGF, ARFGAP3, DEPDC5, ENSG00000269998, SRSF9, SP1, PSEN1, ZXDC, IRAK3, ENSG00000228782, CD1D, MED11, TMEM106B, STAT5B, ZNF319, ATP12A, DNAJB8, U47924.2, DHRS13, SPINT2, PNPLA8, ADAM15, ENSG00000256514, CLK4,
PTPRK, RNU6-1141P, PUS3, PEX12, ANKRD9, ASIC3, BRD10, ENSG00000279865, ZMAT5, LINC01275, SLC9A4, ENSG00000228709, ENSG00000279879, KIFBP, STMP1, UQCRFS1-DT, AL357054.4, DENND3, EIF1AX, MBTD1, LOC100506235, MORC2-AS1, ENSG00000260018, AC136475.7, RNF213,
XDH, BRD1, MBNL1, CIMIP5, AP000769.2, LANCL2, TRIM3, GPR82, LOC105369728, ENSG00000276089, ENSG00000269761, ENSG00000272277, STAMBPL1, FGF11, ENSG00000261067, TSACC, VMAC, METTL4, TEX41, CBLN3, ENSG00000236514, AC012615.5, TRNAU1AP, LMAN1L, MIR3180-4,
ARF3, KCNK6, COG1, ZNF431, SP6, KCNIP2-AS1, NET1, LGALS8, TTC9B, MAST4, CCT6P3, ENSG00000250091, LINC01480, FLJ13224, INCENP, TMEM242, AC135050.5, CCL4L2, DCAF16, CHD7, GNL2, PBRM1, PITPNB, SUGT1P3, SLC17A3,
CNTNAP1, SSTR2, AC011747.2, AC084864.1, PEX16, BTAF1, ENSG00000242387, GNA11, ZNF827, LIF, COLQ, AC006581.1, ENSG00000231188, PFKM, CTB-30L5.1, TCTN3, AC110285.6, EPB41, LINC00667, FKBP2, ZNF644, DNTTIP1, USP2, ETV3, GOLT1A,
EPB41L2, MIDN, ACSBG2, LINC02980, AC006960.3, NUP50-DT, TSEN15, FBXO8, PDCL, AMACR, SRCAP, BLCAP, KY, AC053503.5, OLFM2, SUSD4, AL158801.3, TFR2, ZC2HC1A, CBFA2T2, MRPS11, FAM66B, ZNF222, CLDN16, SPAG4,
TMEM234, ENSG00000279956, GLMP, ERCC5, ZNF574, COX7C, GPR176, ENSG00000268230, RNF115, ENSG00000271253, ADAM10, STK17B, ADGRF3, LRRC70, MPZL3, BCRP2, RESP18, LOC388282, LRRC42, ZRANB3, ETV2, ENSG00000217495, GAR1, PWP1, ZNF182,
MANSC1, ENSG00000223605, RMRP, LYRM4, LINC02569, TRIM38, CSTF2T, TMEM80, APOO, NBDY, ENSG00000277941, SH2B2, SNHG8, ZNF683, ENSG00000278952, SCIRT, GSDMA, H2BC5, TCF3, RALGAPA1, TNFSF4, CD300LD, SETBP1, HK2, MIR4270,
POLR1A, HNRNPDL, ENSG00000269038, ZCCHC8, ZFP14, SNRNP70, RELA, RNU6-597P, MIR638, CBR3-AS1, OR4D10, LOC107985688, TMF1, ZNF32, CEP83, CD164, CSNK1A1, GFOD3P, SEC31A, NAIF1, ENSG00000270149, TRIM62, TNFRSF8, DDOST, RNU7-181P,
STRN3, GTF2E1, HAUS8, MIR625, MED13, ZKSCAN3, ENSG00000227036, C1orf74, AC020978.4, LGALS2, CLCC1, ENSG00000261242, RNF13, UBL7-DT, ENSG00000249372, CLN6, AC084125.1, ALG11, MRPL1, DEDD2, STRN, ARHGAP33, VEZF1, RNU6-1013P, CDK19,
ENSG00000258529, NAV3, DAPK2, ANAPC16, PPP4R3B-DT, FHIP2A, PMP22, TGM2, ENSG00000259670, SERHL2, STK4-DT, PIGB, FGF9, TNPO1, TBKBP1, BUD23, ENSG00000274874, SQLE-DT, ENSG00000237118, GAREM2, MIR548AQ, HELQ, RAB30, DECR1, COX6CP7,
ZFHX2, RAB39A, TRAV12-3, MORN4, NUF2, THUMPD3, CD2, QPCTL, NR1H3, ENSG00000255439, GGCTP1, SHBG, HSD11B1L, MCTP2, ENSG00000283224, USB1, GARS1, EOGT, MYO19, HSFX3, CLCN7, BEND6, OTUD1, TRAJ5, PLXNA2,
MARCHF9, GTPBP1, RNA5SP146, FDX1, MACO1, SIRT4, UFL1, NT5C3A, ESR2, TRABD2B, GPHRB, FAAP20, RNF26, ICMT, EXOC5, KRT10, GGNBP2, MAP2, FBXL20, SNAPIN, LRBA, VAMP1, IL7R, LINC02175, ENSG00000231799,
CORO1A, AMPH, DLX1, NACA, GEMIN4, LOC105369306, TG, MEPCE, PRADC1, EEIG1, CCDC39-AS1, TMEM268, ENSG00000220541, N4BP2, MINK1, NEK10, MIR4513, TAF6L, HYI-AS1, RECQL4, SLC6A20, PSMD1, AC008875.1, IPO9-AS1, MIR4530,
ZNF501, ENSG00000230184, ENSG00000230555, ZNF506, MSMO1, ZFP57, VAPB, PCDHGA10, ENSG00000268107, AFF2, RAD21, SCUBE2, TNK2, AL008718.2, VPS8, PANK3, ACKR3, AC005256.1, ENPP4, PMS2P4, RIGI, UEVLD, SDC4, LILRP2, MIR9-1,
ENSG00000215447, AL391097.2, AGK, ATP6V0A2, AC112219.2, SPIN1, ARHGEF12, NPC1, PSMD10, RNU2-34P, ELP6, ZNF3, EXOSC3, ATG13, TGDS, AL160291.1, TXN, DNAJB2, FAM241A, WASHC3, ENSG00000228624, TRAPPC13, LYST, EFNA4-EFNA3, NSD3,
GEM, AMFR, MRPS35, SYTL1, DHRS4-AS1, SLC39A3, SUPT6H, THBS4, ENSG00000279212, ENSG00000272523, FGFBP2, ZNF407, NCDN, SCAND1, WDR41, WDR54, DHODH, LOC124903398, FOXA3, ENSG00000229212, LINC00528, TRIB2, ENSG00000267022, TSLIG3B, MED1,
LRRC8C-DT, ENSG00000260170, GPR108, PLAGL2, ENSG00000279119, EXOC7, MCM8-AS1, TTC3, ENSG00000262481, PDIA4, RHOT1, BLM, SLC40A1, CD38, NAF1, SS18L1, NIM1K, QNG1, WWTR1, ENSG00000264920, DNAJC17, OXSR1, ENSG00000166848, BBS7, ENSG00000258440,
NUP93-DT, LINC00886, IQCB1, LOC101929408, UBXN2B, ACAT2, PHF8, LRP3, RAP1GAP2, PHETA2, MIR942, SIRT2, AC048341.2, MCUR1, ZFP64, APEX1, ALDOA, KLHL21, AVEN, PSMD2, ADAMTS6, RN7SL784P, C12orf76, KCNJ4, AC121761.2,
RALY, PRKCB, GPR18, IGHV1-3, ENSG00000184220, ENSG00000231758, SPATC1L, FNIP2, PRKAB1, HGS, STK11, NOSIP, NAPEPLD, TAF1B, XPO6, RNF44, EIF3M, PADI2, ENSG00000256028, PCGF3-AS1, ZNF232, CAMK4, ARHGAP21, NPM3, TRAPPC2L,
TRAJ12, HJURP, PSMF1, RIPOR2, RIPK3, GRIN1, KSR1, PRMT1, CKMT2-AS1, ODR4, TUBB, FANCM, TEX38, MIR6853, STXBP5-AS1, FBXO31, WDR43, POMK, MCC, COA5, ADAT3, ANXA4, ENSG00000270316, AP001432.1, ATP6V0A1
